microRNA set: L-amino acid transmembrane transporter activity
Species: Mus musculus
Database: miEAA, miRPathDB GO Molecular function mature

microRNAs (13):
mmu-miR-302b-3p mmu-miR-412-3p mmu-miR-1b-3p mmu-miR-471-3p mmu-miR-291a-3p mmu-miR-302a-3p mmu-miR-3470b mmu-miR-302d-3p mmu-miR-295-3p mmu-miR-294-3p mmu-miR-1983 mmu-miR-3097-5p mmu-miR-105
